Organism: Homo sapiens
Source: Harmonizome dataset Phosphosite Textmining Biological Term Annotations
Set type: biological term
Association: protein-biological term associations by occurrence of biological term in abstracts of publications describing phosphosite on protein
Measurement: association by text-mining

Genes (132):
AATF ACACA AKT1 ALDOC APC ARHGEF2 ARHGEF7 ATF4 ATM AURKB BCAR1 BRAF BRCA1 BRSK1 BTG1 CA9 CAV1 CCND1 CD44 CDC25A CDC25B CDK1 CDK2 CDKN1B CEBPB
CENPA CFL1 CHEK1 CHEK2 CHUK CIB1 CLCN3 CSNK2B CSRP2 CTNNB1 CUEDC2 CYSLTR1 DAPK2 DLC1 DLG1 E2F1 EEF2 EEF2K EGFR ELK1 ERBB2 ERRFI1 ESR1 F3 FBXO31
FBXW7 FOSL1 FOXO3 GATA1 GLI1 GSK3A GSK3B H3C1 IFI16 IKBKB ING1 ITGA4 ITGB3 JAK2 JUN JUND KDR KRT8 LATS1 LATS2 LCP1 LRP6 MAPK1 MAPK14 MAPK3
MAPK8 MAPK9 MCL1 MDM2 MET MYC NF2 NFKBIA NME1 NOS1 NR4A1 NUAK1 OTUB1 PAK1 PAK2 PDHA1 PKM PLCG1 PML POLR2A PPP1CA PPP2CA PRKAA1 PRKCD PRKCE
PRKCZ PTEN PTK2 PXN RAF1 RASSF1 RB1 RBL2 RBM5 RELA RRAD SHC1 SIAH1 SMC1A SNAI1 SNAP25 SNRK SRC SSH1 STAT1 STAT3 STK11 STRADA TAB1 TAB2
TAB3 TACC3 TP53 TRAF1 TSC1 TSC2 VHL

Gene set: tumour
A benign or malignant tissue growth resulting from uncontrolled cell proliferation. Benign neoplastic cells resemble normal cells without exhibiting significant cytologic atypia, while malignant cells exhibit overt signs such as dysplastic features, atypical mitotic figures, necrosis, nuclear pleomorphism, and anaplasia. Representative examples of benign neoplasms include papillomas, cystadenomas, and lipomas; malignant neoplasms include carcinomas, sarcomas, lymphomas, and leukemias. (Experimental Factor Ontology, EFO_0000616)
